# medium chain acyl-CoA dehydrogenase deficiency pathway

Organism: Homo sapiens
Source: Rat Genome Database Pathway Ontology annotations
Evidence codes: EXP inferred from experiment

An inherited condition resulting from impaired lipid metabolic pathways.

Genes annotated directly: EXP from SMPDB (14):
ACADVL, ACADSB, CPT1A, ACADL, CPT2, GCDH, ACADS, HADHA, ACADM, HADHB, ACAA2, ACSL1, ACAT1, ECHS1

Identifier: PW:0001869
Synonyms: ACADM deficiency pathway; MCADH deficiency pathway; medium-chain acyl-CoA dehydrogenase deficiency pathway
Parent terms: is a inborn error of lipid metabolism pathway
